Organism: Homo sapiens
Source: Harmonizome dataset HMDB Metabolites of Enzymes
Set type: metabolite
Association: protein-metabolite associations by manual literature curation
Measurement: association by literature curation

Genes (60):
PLCD3, PDE4D, PLPP2, OSBPL1A, RAB11FIP2, ATP8A2, DGKG, PLPP3, PLD2, DGKI, ATP10B, DGKD, AGAP2, DDHD1, PLPP5, DDHD2, DGKK, ATP11C, ACAP2, PLPPR5, GPLD1, LIPH, PLPP1, DGKB, DGKQ,
AGPAT3, ATP8B3, CDS2, PLPPR4, PLTP, ATP9A, PLPP6, CDS1, ATP8A1, ACAP1, ATP10A, MOGAT2, DGKH, ATP8B1, ATP8B2, DGKA, OSBPL2, DGKE, ATP11B, ATP10D, NAPEPLD, AGPAT2, LIPI, AGPAT4, AGPAT5,
AGK, AGPAT1, DGKZ, ATP8B4, GPAT4, PLPP4, AGAP1, PLPP7, LCLAT1, ATP11A

Set: PA(18:1(11Z)/18:1(11Z))
Link: http://www.hmdb.ca/metabolites/HMDB07862
